Organism: Homo sapiens
Source: miEAA, miRTarBase mature

microRNAs (1):
hsa-miR-26b-5p

microRNA set: USP32P1
